Germ cells, Blood
Mus musculus, singleCellBase

Subtypes: Primordial germ cells
Papers: Defining murine organogenesis at single-cell resolution reveals a role for the leukotriene pathway in regulating blood progenitor formation
Tissue: Blood

Markers, PMID 29311656 (4):
Dppa3, Ifitm3, Pou5f1, Sox2
